# Multiple mitochondrial dysfunctions syndrome type 4

Organism: Homo sapiens
Source: Orphanet rare diseases and associated genes

A rare, severe, genetic, neurometabolic disease characterized by infantile-onset of progressive neurodevelopmental regression, optic atrophy with nystagmus and diffuse white matter disease. Affected individuals usually have central hypotonia that progresses to limb spasticity and hyperreflexia, eventually resulting in a vegetative state. Recurrent chest infections are frequently associated and seizures (usually generalized tonic-clonic) may occasionally be observed. Brain magnetic resonance imaging shows diffuse bilateral symmetric abnormalities in the cerebral periventricular white matter, with variable lesions in other areas but sparing the basal ganglia.

Associated genes (1):
- ISCA2 (iron-sulfur cluster assembly 2): disease-causing germline mutation(s), PMID:25539947

Identifier: ORPHA:457406
Parent terms: is a Multiple mitochondrial dysfunctions syndrome; is a Leukodystrophy; is a Genetic neurodegenerative disease; is a Syndromic hereditary optic neuropathy; is a Rare neurodegenerative disease
